Organism: Homo sapiens
Source: miEAA, miRPathDB GO Cellular component mature

microRNAs (4):
hsa-miR-96-3p, hsa-let-7c-5p, hsa-let-7e-3p, hsa-miR-328-3p

microRNA set: COP9 signalosome
